Organism: Saccharomyces cerevisiae S288C
Source: Saccharomyces Genome Database phenotype annotations

Genes whose perturbation gives this phenotype (2):
- RPS29B (40S ribosomal protein uS14 RPS29B): null, classical genetics, increased levels of phosphorylated Hog1p relative to wt in cells undergoing osmotic stress, suggesti PMID:40884398
- RPS29A (40S ribosomal protein uS14 RPS29A): null, classical genetics, increased levels of phosphorylated Hog1p relative to wt in cells undergoing osmotic stress, suggesti PMID:40884398

Phenotype: protein/peptide modification: increased (sodium chloride)
Parent terms: is a protein/peptide modification: increased
